Compound: RO3308967-001
Species: Homo sapiens
Database: Probes & Drugs

Targets (4):
- MAPKAPK2 (MAPK activated protein kinase 2): inhibitor; biochemical pActivity 7.11
- MAPK9 (mitogen-activated protein kinase 9): inhibitor; biochemical pActivity 5.8
- GRK2 (G protein-coupled receptor kinase 2): inhibitor; biochemical pActivity 5.75
- MAPK14 (mitogen-activated protein kinase 14): inhibitor; biochemical pActivity 7.36
